Organism: Caenorhabditis elegans
Source: Gene Ontology annotations
Aspect: biological process
Evidence codes: IMP mutant phenotype

Genes annotated directly (3):
- spe-4 (Presenilin spe-4): involved in, IMP PMID:29879108
- zipt-7.1 (Zinc transporter zipt-7.1): involved in, IMP PMID:29879108
- spe-6 (Serine/threonine-protein kinase spe-6): involved in, IMP PMID:29879108

Further genes annotated to more specific terms (19):
- spe-15 (Myosin VI cargo binding domain-containing protein;Myosin motor domain-containing protein)
- dhc-3 (Dynein Heavy Chain)
- try-5 (Trypsin-like protease try-5)
- cfap-20 (Cilia- and flagella-associated protein 20)
- spe-12 (uncharacterized protein)
- ife-1 (Eukaryotic translation initiation factor 4E-1;eIF-4F 25 kDa subunit)
- spe-29 (uncharacterized protein)
- spe-8 (Spermatocyte protein spe-8)
- tag-344 (Protein kinase domain-containing protein)
- elt-1 (GATA-type domain-containing protein;Transcription factor elt-1)
- spe-10 (Palmitoyltransferase spe-10)
- spe-27 (Spermatocyte protein spe-27)
- spe-17 (Spermatogenesis-defective protein spe-17)
- spe-39 (Spermatogenesis-defective protein 39)
- C27D6.11 (Protein kinase domain-containing protein)
- swm-1 (Serine protease inhibitor swm-1)
- sqv-8 (Galactosylgalactosylxylosylprotein 3-beta-glucuronosyltransferase sqv-8)
- spe-19 (CX domain-containing protein)
- Y38H8A.4 (Protein kinase domain-containing protein)

GO term: spermatid differentiation
The process whose specific outcome is the progression of a spermatid over time, from initial commitment of the cell to a specific fate, to the fully functional differentiated cell.
Identifier: GO:0048515
Synonyms: spermatid cell differentiation
Parent terms: is a developmental process involved in reproduction; is a cellular process involved in reproduction in multicellular organism; is a cell differentiation; part of spermatogenesis
Child terms with annotated genes: spermatid development (20)
